GO term: molecular_function
Species: Caenorhabditis elegans
Database: Gene Ontology annotations
Description: A molecular process that can be carried out by the action of a single macromolecular machine, usually via direct physical interactions with other molecular entities. Function in this sense denotes an action, or activity, that a gene product (or a complex) performs.
Identifier: GO:0003674
Synonyms: molecular function
Child terms with annotated genes: cytoskeletal motor activity (42); catalytic activity (4089); signal sequence receptor activity (7); structural molecule activity (537); transporter activity (961); binding (5298); electron transfer activity (30); antioxidant activity (49); cargo receptor activity (16); protein folding chaperone (36); translation regulator activity (32); molecular transducer activity (1059); molecular adaptor activity (353); molecular function regulator activity (577); molecular carrier activity (102); transcription regulator activity (757); general transcription initiation factor activity (31); molecular sequestering activity (10); molecular template activity (1); fusogenic activity (29); ATP-dependent activity (378); RNA folding chaperone (2); protein-containing complex destabilizing activity (5); pore-forming activity (2); membrane destabilizing activity (2); molecular tag activity (15); translation factor activity (62)
Aspect: molecular function
Further genes annotated only to more specific terms: 9747
Evidence codes: ND no data

Genes annotated directly: enables, ND (113):
- abf-2 (Antibacterial factor-related peptide 2)
- abf-3 (AntiBacterial Factor related)
- abu-1 (Activated in Blocked Unfolded protein response)
- aex-1 (C2 domain-containing protein aex-1)
- aph-1 (Gamma-secretase subunit aph-1)
- B0024.3 (CX domain-containing protein)
- B0361.4 (globin)
- B0495.5 (thioredoxin domain-containing protein)
- bbs-1 (BBSome complex member BBS1)
- bbs-8 (Tetratricopeptide repeat protein 8)
- bca-1 (Beta carbonic anhydrase 1)
- bir-1 (Chromosomal passenger complex protein bir-1)
- bir-2 (Baculoviral IAP repeat-containing protein bir-2)
- C02F12.5 (BPTI/Kunitz inhibitor domain-containing protein C02F12.5)
- C10A4.3 (DUF975 family protein)
- C50C3.5 (putative calcium-binding protein C50C3.5)
- cdkr-3 (CDK5RAP3 protein homolog)
- cdr-1 (CaDmium Responsive)
- che-13 (Intraflagellar transport protein che-13)
- clec-160 (C-type lectin domain-containing protein 160)
- clec-180 (C-type lectin domain-containing protein 180)
- cln-3.1 (Battenin)
- cln-3.2 (Battenin)
- cnc-2 (CaeNaCin (Caenorhabditis bacteriocin))
- col-145 (Putative cuticle collagen 145)
- coq-4 (Ubiquinone biosynthesis protein coq-4, mitochondrial)
- ctf-8 (Ctf8)
- cup-16 (uncharacterized protein)
- cwp-5 (Coexpressed With Polycystins)
- cyk-7 (Cytokinesis defective protein 7)
- der-2 (Derlin-2)
- dnj-11 (DnaJ homolog subfamily C member 2)
- dod-24 (CUB-like domain-containing protein)
- dss-1 (putative 26S proteasome complex subunit dss-1)
- dyf-3 (Clusterin-associated protein 1 homolog)
- ego-2 (BRO1 domain-containing protein)
- elli-1 (Enlarged germline granules protein 1)
- era-1 (Embryonic mRna (mRNA) Anterior)
- eri-3 (Reverse transcriptase domain-containing protein)
- F01D5.5 (ShKT domain-containing protein)
- F21H7.12 (uncharacterized protein)
- F26C11.3 (uncharacterized protein)
- F26F2.1 (Trichohyalin-like)
- F54C8.6 (uncharacterized protein)
- F54H12.5 (uncharacterized protein)
- fog-3 (Anti-proliferative protein domain-containing protein)
- gcna-1 (Germ cell nuclear acidic-1 protein)
- hid-1 (Protein HID1)
- him-17 (High Incidence of Males (increased X chromosome loss))
- him-5 (High Incidence of Males (increased X chromosome loss))
- irg-1 (Protein irg-1)
- irg-2 (Protein irg-2)
- K01A12.2 (uncharacterized protein)
- kle-2 (Condensin-2 complex subunit kle-2)
- let-99 (Protein let-99)
- lin-13 (Zinc finger protein lin-13)
- lin-66 (GATA-type domain-containing protein)
- lon-8 (Protein lon-8)
- ltd-1 (Lim and transglutaminase domain protein ltd-1)
- M01A8.1 (uncharacterized protein)
- M106.2 (Regulatory protein zeste)
- maco-1 (Macoilin)
- mask-1 (Ankyrin repeat and KH domain-containing protein mask-1;K Homology domain-containing protein)
- mbug-1 (CUB-like domain-containing protein)
- mfsd-6 (Major facilitator superfamily associated domain-containing protein)
- mig-13 (Abnormal cell migration protein 13)
- mig-39 (HAT C-terminal dimerization domain-containing protein;Zinc finger BED domain-containing protein 39)
- mks-6 (C2 domain-containing protein)
- mut-16 (MUTator)
- ncr-1 (NPC intracellular cholesterol transporter 1 homolog 1)
- nhr-5 (Nuclear hormone receptor family member nhr-5)
- noca-1 (Non-centrosomal microtubule array protein 1)
- nop-1 (Pseudocleavage protein nop-1)
- nphp-1 (Nephrocystin-1-like protein)
- ooc-3 (Chloride channel CLIC-like protein 1)
- osm-1 (Intraflagellar transport protein osm-1)
- osm-5 (Intraflagellar transport protein 88 homolog)
- osm-6 (Intraflagellar transport protein 52 C-terminal domain-containing protein)
- pals-5 (Protein containing ALS2cr12 (ALS2CR12) signature)
- prde-1 (piRNA biogenesis factor prde-1)
- qui-1 (Protein qui-1)
- R07E5.7 (vacuolar ATPase assembly integral membrane protein VMA21)
- rec-1 (uncharacterized protein)
- rer-1 (Protein RER1 homolog)
- ric-7 (CRAL-TRIO domain-containing protein;DUF1336 domain-containing protein;uncharacterized protein)
- scl-5 (SCP domain-containing protein)
- semi-1 (Putative selenium-binding protein)
- soap-1 (HEAT repeat-containing protein 5B)
- spe-11 (Spermatocyte protein spe-11)
- spe-4 (Presenilin spe-4)
- srd-2 (Serpentine receptor class delta-2)
- srf-2 (Glycosyltransferase family 92 protein F59C6.8)
- sysm-1 (ShKT domain-containing protein)
- T28A11.16 (T20D4.11-like domain-containing protein)
- tcl-2 (T-cell defective protein 2)
- ten-1 (EGF-like domain-containing protein;Teneurin-1;Tox-GHH domain-containing protein)
- thn-1 (Pathogenesis-related protein 5-like)
- thn-2 (Pathogenesis-related protein 5-like)
- thn-4 (THaumatiN family)
- thn-5 (Pathogenesis-related protein 5-like)
- thn-6 (THaumatiN family)
- tipn-1 (Protein TIPIN homolog)
- tmem-231 (Transmembrane protein 231)
- tram-1 (Translocating chain-associated membrane protein)
- tsct-1 (Protein tsct-1)
- ttc-39B (Tetratricopeptide repeat protein ttc-39B)
- ttr-5 (Transthyretin-like protein 5)
- unc-122 (Olfactomedin-like domain-containing protein)
- W10G11.1 (T20D4.11-like domain-containing protein)
- xol-1 (XO lethal protein 1)
- ZK1320.7 (G patch domain and ankyrin repeat-containing protein 1 homolog)
- ZK177.1 (uncharacterized protein)
- ZK353.4 (uncharacterized protein)
